Organism: Homo sapiens
Source: Gene Ontology annotations
Aspect: biological process
Evidence codes: ISS sequence or structural similarity

Genes annotated directly (1):
- PCSK2 (proprotein convertase subtilisin/kexin type 2): involved in, ISS

GO term: islet amyloid polypeptide processing
The formation of mature islet amyloid polypeptide (IAPP) by posttranslational processing of pro-islet amyloid polypeptide (pro-IAPP).
Identifier: GO:0034231
Synonyms: IAPP formation; IAPP processing; islet amyloid peptide formation; islet amyloid peptide processing
Parent terms: is a peptide hormone processing
